Organism: Homo sapiens
Source: Probes & Drugs

Targets (6):
- GRK6 (G protein-coupled receptor kinase 6): inhibitor; biochemical pActivity 5.66
- HSP90B1 (heat shock protein 90 beta family member 1): inhibitor; biochemical pActivity 5.96
- MAP2K1 (mitogen-activated protein kinase kinase 1): inhibitor; biochemical pActivity 5.7
- MAPK10 (mitogen-activated protein kinase 10): inhibitor; biochemical pActivity 7.05
- MAPK8 (mitogen-activated protein kinase 8): inhibitor; biochemical pActivity 6.26; cellular pActivity 5.98
- MAPK9 (mitogen-activated protein kinase 9): inhibitor; biochemical pActivity 6.63

Compound: TPKI-105
